Organism: Rattus norvegicus
Source: Gene Ontology annotations
Aspect: biological process
Evidence codes: IBA biological aspect of ancestor; IEA electronic annotation; ISO sequence orthology; ISS sequence or structural similarity

Genes annotated directly (8):
- Acp3 (acid phosphatase 3): involved in, IEA; ISO
- Adk (adenosine kinase): involved in, ISS; IBA; ISO
- Prps1 (phosphoribosyl pyrophosphate synthetase 1): involved in, ISO
- Prps1l1 (phosphoribosyl pyrophosphate synthetase 1-like 1): involved in, IEA
- Prps1l3 (phosphoribosyl pyrophosphate synthetase 1-like 3): involved in, IEA
- Ttr (transthyretin): involved in, IBA
- Uox (urate oxidase): involved in, IEA
- Urah (urate (5-hydroxyiso-) hydrolase): involved in, IEA; IBA

Further genes annotated to more specific terms (14):
Ppat, Gda, Ak1, Kdm1a, Ada, Paics, Ak2, Aprt, Gart, Dpyd, Xdh, Urad, Hprt1, Shmt1

GO term: purine nucleobase metabolic process
The chemical reactions and pathways involving purine nucleobases, one of the two classes of nitrogen-containing ring compounds found in DNA and RNA, which include adenine and guanine.
Identifier: GO:0006144
Synonyms: purine base metabolic process; purine base metabolism
Parent terms: is a nucleobase metabolic process; is a purine-containing compound metabolic process
Child terms with annotated genes: purine nucleobase catabolic process (6); purine nucleobase biosynthetic process (10); adenine metabolic process (5); guanine metabolic process (6); hypoxanthine metabolic process (8); xanthine metabolic process (4)
